taxis
Danio rerio, FishEnrichr library Phenotype GeneRIF Predicted zscore

Set type: genes predicted for the term from their co-expression with genes already linked to it

Genes (58):
cap1 egr1 rxfp1 sdc4 gadd45ba adora2aa crispld2 fgf23 p2rx3a mpx aicda fosab pax3b nphs1 cebp1 cxcr4b tnni1a avpr1ab fgf5 hcrt egfra gcgrb kcnip3b neurog3 mul2
ifitm1 gdnfa fosl2 hsp90aa1.2 adgrg1 ghsra tafazzin ccm2 cebpa spi1b tgfb1a cxcl11.8 jdp2b scinlb cyp21a2 wt1a nr5a1a tnfrsf1a npsn pth1b fgf1a ponzr1 hsp70.3 pth4 pcdh15a
mmp25b scube1 tfpi2 mtf1 cyp19a1a wasb ifng1r dnaaf11
